Organism: Homo sapiens
Source: Harmonizome dataset HPO Gene-Disease Associations
Set type: phenotype
Association: gene-phenotype associations by mapping disease genes to disease phenotypes
Measurement: association by data aggregation

Genes (16):
- ACTA1 (actin alpha 1, skeletal muscle)
- COL6A1 (collagen type VI alpha 1 chain)
- COL6A2 (collagen type VI alpha 2 chain)
- COL6A3 (collagen type VI alpha 3 chain)
- DPM3 (dolichyl-phosphate mannosyltransferase subunit 3, regulatory)
- DYSF (dysferlin)
- FHL1 (four and a half LIM domains 1)
- ITGA7 (integrin subunit alpha 7)
- OPA1 (OPA1 mitochondrial dynamin like GTPase)
- POLG (DNA polymerase gamma, catalytic subunit)
- RYR1 (ryanodine receptor 1)
- SELENON (selenoprotein N)
- STIM1 (stromal interaction molecule 1)
- TCAP (titin-cap)
- TPM3 (tropomyosin 3)
- TRIM32 (tripartite motif containing 32)

Gene set: abnormality of skeletal muscle fiber size
Any abnormality of the size of the skeletal muscle cell. (Human Phenotype Ontology, HP_0012084)
Link: http://compbio.charite.de/hpoweb/showterm?id=HP:0012084
